Gene set: PMC7147452-Table 2.XLSX-SuppTable 2A HH19-HH16 UP-Gene Symbol
Species: Homo sapiens
Database: Enrichr library Rummagene signatures
Study: PMC7147452
Set type: gene sets mined from supplementary tables of open-access papers
Resource: https://rummagene.com/

Labelled up (88):
ACVR1, ADCYAP1, AFAP1, AHR, AIF1L, ALCAM, ASAH1, ASCL1, BCHE, CACNG4, CADM2, CALD1, CDK6, CFC1, CFC1B, CHODL, CITED2, CRMP1, DBN1, DNAJC12, DPYSL3, DVL1, DVL1P1, EBF1, EEF1A2,
ELAVL4, EYA2, FABP5, FABP5P3, FAM20C, FZD4, GAL, GDF3, GFRA1, GPM6A, GPR137B, HOMER3, HOXC9, ISL1, JUN, KCNJ2, KIF5C, LGALS1, LRRC17, LRRTM3, LSP1, MAB21L1, MAP2, MBP, NEFM,
NEUROD1, NEUROG1, NFIB, NHLH1, NLN, NPC2, NRXN1, OSTM1, OXCT1, PCBP2, PENK, PHLDA2, PHOX2B, PPP1R17, PROX1, RBP2, RGS3, RTN1, RUNX1T1, SEMA3D, SKIL, SLC18A3, SMARCAL1, SNAP25, SNCB,
SPON1, SST, STMN2, STOM, TAGLN3, TBX2, TLX3, TNNT3, UGT8, UPP1, VCAN, VEGFD, VSNL1
